Relations of Homo sapiens PLEKHG6 in MSigDB transcription factor motif sets, through Pathway Commons

PLEKHG6 has its expression controlled by ESR1; GATA1; GATA3; HNF4A; LMO2; NFE2L1; TCF3; ZEB1.